Organism: Homo sapiens
Source: miEAA, miRTarBase mature

microRNAs (1):
- hsa-miR-335-5p

microRNA set: CCL24
